MONOCYTE PERCENTAGE OF WHITE CELLS
Homo sapiens, Enrichr library GWAS Catalog 2025

Set type: genes mapped to variants associated with a trait
Resource: https://www.ebi.ac.uk/gwas

Genes (366):
ABCC5, ABCG4, ABHD16A, ABO, ACAP1, ACKR1, ACKR2, ACOXL, ADAMTS4, ADCY5, ADCY9, ADD1, ADRA2B, AFF2, AGBL3, AHI1, AHNAK, AKAP13, ANAPC10, ANKRD55, APBB1IP, ARCN1, ARHGAP25, ARHGAP30, ARHGAP9,
ARHGEF11, ARID1A, ARID4B, ARRDC2, ARSB, ATF7, ATP6V1G2, ATXN1, B4GALNT2, BACH2, BCL2, BCL2A1, BCL2L1, BCL2L11, BCL6, BEND3, BIN1, BMF, BPI, BRCA1, BYSL, C3, C3AR1, CAPN3, CAV1,
CCDC125, CCDC6, CCHCR1, CCND3, CCR2, CCRL2, CD52, CDC16, CDH23, CDK6, CDKN1B, CEBPD, CEBPE, CELA3B, CFAP206, CHD7, CHD9, CHSY1, CIITA, CIMAP1B, CMC1, CMKLR1, COG5, CPEB3, CREB5,
CRIP1, CSF1, CSF1R, CSF3R, CSNK1G1, CTDP1, CX3CR1, CXCL2, CXCL6, CXCR2, CYP26A1, CYP8B1, DCAF12, DCUN1D2, DDB2, DDX39B, DDX6, DEFA1B, DEFA3, DEFA4, DENND4A, DNAH12, DNASE1, DOCK10, DOCK8,
DOK2, DPP8, E2F2, EBF1, EGF, EGR2, EHD4, EIF4E3, ENSA, EPS15L1, ERG, EVI5, FADS1, FADS2, FAM163A, FAM177A1, FAM53B, FANCA, FBXL18, FCGR2B, FCGR3A, FCHO1, FFAR2, FGGY, FIRRM,
FKBP5, FLI1, FLT3, FLT3LG, FOXJ2, FOXO1, GATA2, GCKR, GCLC, GCNT2, GGT5, GLCCI1, GLG1, GLMN, GPR35, GSDMB, H2AC6, HLA-A, HLA-B, HLA-C, HLA-DPA1, HLA-DQA1, HLX, HMGXB3, HNRNPR,
HOXA9, IFIH1, IFITM2, IKZF1, IL17RA, IL1RN, IL6R, IL7, IL7R, INPP5E, IRF4, IRF8, ITGA4, JADE2, JAK1, JAK2, JAZF1, JMJD1C, KANSL1, KCNA3, KCNN4, KDELR2, KDM4B, KDM5C, KDM6B,
KIF1B, KIF3B, KIR3DL3, KLF3, KLF6, KLRC1, KLRC2, KLRC3, KRI1, KSR1, LEPR, LITAF, LPAR1, LPO, LPP, LRRC25, LRRC31, LRRC8B, LSP1, LTBR, LYL1, LYN, LYZ, MADD, MAML1,
MARK3, MARK4, MBD5, MCM3AP, MECOM, MEF2C, MEI1, METRNL, MFSD2B, MKRN2, MLLT1, MLXIPL, MMAB, MPO, MPZL3, MRPL4, MS4A7, MYB, MYO16, MYO1F, MYO1G, NCBP3, NCR1, NDFIP1, NF1,
NFIX, NFKB1, NFKBIE, NFKBIL1, NHERF1, NINJ2, NKX2-3, NLRP12, NLRP3, NOS1AP, NPC1, NPDC1, NR1H3, NRIP1, OSER1, P2RY2, PAN3, PCBP2, PCGF3, PDGFRB, PEDS1, PEDS1-UBE2V1, PEPD, PI4KA, PIEZO1,
PIGL, PIK3AP1, PIK3R5, PLAGL1, PLAUR, PLBD1, PLCB1, PLEKHA2, PLVAP, PNPLA3, POC1B, PPP2R3C, PRDM16, PROK2, PRR13, PRTN3, PSMD3, PTMA, PTPRC, PTPRH, RAB29, RAD51B, RANBP3, RAPGEFL1, RASA2,
RBMS1, RBPJ, RMC1, RPN1, RRP12, RUFY1, RUNX1, S1PR3, S1PR4, SCAMP2, SCARB1, SCD5, SEC16A, SECTM1, SELE, SEMA6C, SERTAD1, SERTAD2, SETD2, SH2B3, SH2D3C, SIGLEC9, SLC22A3, SLC25A24, SLC31A1,
SLC39A8, SLC39A9, SLC45A3, SLCO1B1, SNX29, SPHK1, SPIDR, SPPL3, SQSTM1, SSH2, ST3GAL3, STXBP6, TADA2A, TADA2B, TBC1D1, TBC1D14, TCF7L2, TENT5A, TENT5C, TERT, TGIF1, THADA, THRB, TIAL1, TLE3,
TLE5, TLR5, TMEM156, TNFRSF10B, TNFRSF10C, TNFRSF13B, TNFSF10, TNFSF13B, TNFSF14, TP53, TPX2, TRAP1, TRERF1, TRPS1, TSPAN32, TSPO, TSPOAP1, TTC39C, TYMP, UBE2E3, UBE2I, UBXN11, UBXN2A, UMAD1, USP8,
VMP1, WBP1L, WDFY3, WDR26, WIZ, WNK1, ZBTB16, ZC2HC1A, ZC3H18, ZDHHC18, ZMIZ1, ZMYM4, ZNF516, ZSCAN5A, ZYG11B, ZYX
